Organism: Dictyostelium discoideum
Source: Gene Ontology annotations
Aspect: biological process
Evidence codes: IBA biological aspect of ancestor; IDA direct assay; IEA electronic annotation; IMP mutant phenotype

Genes annotated directly (4):
- DDB_G0287759 (hypothetical protein): involved in, IBA
- DDB_G0277625 (hypothetical protein): involved in, IBA
- DDB_G0269734 (hypothetical protein): involved in, IEA
- ppk1 (poly P kinase): acts upstream of or within, IMP PMID:26755590 | involved in, IDA PMID:17940044; IEA; IBA

GO term: polyphosphate biosynthetic process
The chemical reactions and pathways resulting in the formation of a polyphosphate, the anion or salt of polyphosphoric acid.
Identifier: GO:0006799
Synonyms: polyphosphate anabolism; polyphosphate biosynthesis; polyphosphate formation; polyphosphate synthesis
Parent terms: is a polyphosphate metabolic process; is a biosynthetic process
